Gene list: olfactory placode formation (GO:0030910)
Species: Danio rerio
Database: FishEnrichr library GO Biological Process GeneRIF
Set type: genes linked to the term through PubMed papers that mention both

Genes (16):
- cxcl12a (C-X-C motif chemokine ligand 12a)
- cxcr4b (C-X-C motif chemokine receptor 4b)
- dlx3b (distal-less homeobox 3b)
- dlx4b (distal-less homeobox 4b)
- dmrta2 (DMRT like family A2)
- dnaaf4 (dynein axonemal assembly factor 4)
- hes1 (hes family bHLH transcription factor 1)
- htt (huntingtin)
- lye (lymphocyte antigen-6, epidermis)
- mir34b (microRNA 34b)
- neurog1 (neurogenin 1)
- rln1 (relaxin 1)
- sox10 (SRY-box transcription factor 10)
- sox21a (SRY-box transcription factor 21a)
- sparc (secreted protein, acidic, cysteine-rich (osteonectin))
- ttll3 (tubulin tyrosine ligase-like family, member 3)
